Curated Gene Ontology annotations of one organism
Evidence codes: EXP inferred from experiment

extracellular region (cellular component, GO:0005576)
- C0HLD2 (Dermaseptin-6TR): located in, EXP PMID:29980138
- C0HLC1 (Dermaseptin-1.2TR): located in, EXP PMID:29980138
- C0HLC6 (Dermaseptin-2.2TR): located in, EXP PMID:29980138
- C0HLE1 (Medusin-TR1): located in, EXP PMID:29980138
- C0HLD9 (Phylloseptin-3.2TR): located in, EXP PMID:29980138
- C0HLD5 (Phylloseptin-1.1TR): located in, EXP PMID:29980138
- C0HLC9 (Dermaseptin-3.4TR): located in, EXP PMID:29980138
- C0HLC5 (Dermaseptin-3.1TR): located in, EXP PMID:29980138
- C0HLB9 (Antioxidin-TR): located in, EXP PMID:29980138
- C0HLD7 (Phylloseptin-2.1TR): located in, EXP PMID:29980138
- C0HLC4 (Dermaseptin-TR1): located in, EXP PMID:15257102; located in, EXP PMID:29980138
- C0HLC8 (Dermaseptin-3.3TR): located in, EXP PMID:29980138
- C0HLE0 (Plasticin-TR): located in, EXP PMID:29980138
- C0HLD4 (Dermaseptin-7.1TR): located in, EXP PMID:29980138
- C0HLD8 (Phylloseptin-3.1TR): located in, EXP PMID:29980138
- C0HLC3 (Dermaseptin-9TR): located in, EXP PMID:29980138
- C0HLD1 (Dermaseptin-5.2TR): located in, EXP PMID:29980138
- C0HLD6 (Phylloseptin-1.2TR): located in, EXP PMID:29980138
- C0HLD3 (Dermaseptin-7.2TR): located in, EXP PMID:29980138
- C0HLD0 (Dermaseptin-5.1TR): located in, EXP PMID:29980138
- C0HLC0 (Dermaseptin-1.1TR): located in, EXP PMID:29980138
- C0HLC7 (Dermaseptin-3.2TR): located in, EXP PMID:29980138

Organism: Phyllomedusa trinitatis
